Organism: Bos taurus
Source: Gene Ontology annotations
Aspect: biological process
Evidence codes: IBA biological aspect of ancestor; IEA electronic annotation; ISS sequence or structural similarity

Genes annotated directly (2):
- CALB2 (calbindin 2): involved in, IEA; ISS
- SCT (secretin): involved in, IEA; ISS

Genes annotated directly: involved in, IBA (5):
JPH4, SIPA1L1, JPH3, LZTS1, RASGRF1

Genes annotated directly: involved in, IEA (8):
- ADGRB1 (adhesion G protein-coupled receptor B1)
- GRIN2A (glutamate ionotropic receptor NMDA type subunit 2A)
- GRIN2C (glutamate ionotropic receptor NMDA type subunit 2C)
- GRIN2D (glutamate ionotropic receptor NMDA type subunit 2D)
- GRIN3B (glutamate ionotropic receptor NMDA type subunit 3B)
- MAP1A (microtubule associated protein 1A)
- NPAS4 (neuronal PAS domain protein 4)
- SLC38A1 (solute carrier family 38 member 1)

Genes annotated directly: involved in, ISS; IEA (4):
ACE F2R OXTR CALHM2

Genes annotated directly: involved in, ISS (6):
- CDK5 (cyclin dependent kinase 5)
- ATF4 (activating transcription factor 4)
- PTN (pleiotrophin)
- DRD1 (dopamine receptor D1)
- YWHAG (tyrosine 3-monooxygenase/tryptophan 5-monooxygenase activation protein gamma)
- C17H22orf39 (chromosome 17 C22orf39 homolog)

Further genes annotated to more specific terms (62):
- ABL1 (ABL proto-oncogene 1, non-receptor tyrosine kinase)
- ADCY1 (adenylate cyclase 1)
- AGER (advanced glycosylation end-product specific receptor)
- AKAP5 (A-kinase anchoring protein 5)
- ANAPC2 (anaphase promoting complex subunit 2)
- APOE (apolipoprotein E)
- ARC (activity regulated cytoskeleton associated protein)
- ARF1 (ADP ribosylation factor 1)
- CAMK2B (calcium/calmodulin dependent protein kinase II beta)
- CAMK2D (calcium/calmodulin dependent protein kinase II delta)
- CBLN1 (cerebellin 1 precursor)
- CDC20 (cell division cycle 20)
- CHRD (chordin)
- CLN3 (CLN3 lysosomal/endosomal transmembrane protein, battenin)
- CPLX2 (complexin 2)
- CYP46A1 (cytochrome P450 family 46 subfamily A member 1)
- EPHA4 (EPH receptor A4)
- EPHB2 (EPH receptor B2)
- FXR1 (FMR1 autosomal homolog 1)
- FXR2 (FMR1 autosomal homolog 2)
- GRID2 (glutamate ionotropic receptor delta type subunit 2)
- GRIN2B (glutamate ionotropic receptor NMDA type subunit 2B)
- GSK3B (glycogen synthase kinase 3 beta)
- KCNB1 (potassium voltage-gated channel subfamily B member 1)
- LGMN (legumain)
- LRRC7 (leucine rich repeat containing 7)
- MIR320A-1 (microRNA mir-320a-1)
- MIR320A-2 (microRNA mir-320a-2)
- MIR324 (microRNA mir-324)
- MIR342 (microRNA mir-342)
- MIR421 (microRNA mir-421)
- MIR433 (microRNA mir-433)
- MIR541 (microRNA mir-541)
- MIR545 (microRNA mir-545)
- MIR95 (microRNA mir-95)
- MME (membrane metalloendopeptidase)
- MPP2 (MAGUK p55 scaffold protein 2)
- NCDN (neurochondrin)
- NETO1 (neuropilin and tolloid like 1)
- NEUROD2 (neuronal differentiation 2)
- NOG (noggin)
- NSMF (NMDA receptor synaptonuclear signaling and neuronal migration factor)
- NTRK2 (neurotrophic receptor tyrosine kinase 2)
- PICK1 (protein interacting with PRKCA 1)
- PRRT1 (proline rich transmembrane protein 1)
- RAB5A (RAB5A, member RAS oncogene family)
- RELN (reelin)
- RGS14 (regulator of G protein signaling 14)
- SHISA8 (shisa family member 8)
- SHISA9 (shisa family member 9)
- SLC24A1 (solute carrier family 24 member 1)
- SLC24A2 (solute carrier family 24 member 2)
- SLC4A10 (solute carrier family 4 member 10)
- SLC8A2 (solute carrier family 8 member A2)
- SLC8A3 (solute carrier family 8 member A3)
- SORCS2 (sortilin related VPS10 domain containing receptor 2)
- SYNPO (synaptopodin)
- SYP (synaptophysin)
- SYT12 (synaptotagmin 12)
- UNC13C (unc-13 homolog C)
- VGF (VGF nerve growth factor inducible)
- YTHDF1 (YTH N6-methyladenosine RNA binding protein F1)

GO term: regulation of synaptic plasticity
A process that modulates synaptic plasticity, the ability of synapses to change as circumstances require. They may alter function, such as increasing or decreasing their sensitivity, or they may increase or decrease in actual numbers.
Identifier: GO:0048167
Parent terms: is a modulation of chemical synaptic transmission; is a regulation of biological quality
Child terms with annotated genes: negative regulation of synaptic plasticity (1); positive regulation of synaptic plasticity (5); regulation of neuronal synaptic plasticity (20); long-term synaptic potentiation (23); long-term synaptic depression (6); regulation of long-term synaptic potentiation (17); regulation of long-term synaptic depression (5); short-term synaptic potentiation (2)
